Msi2
Mus musculus, miEAA, miRTarBase mature

microRNAs (25):
mmu-let-7a-5p, mmu-let-7b-5p, mmu-let-7c-5p, mmu-let-7d-5p, mmu-let-7e-5p, mmu-let-7f-5p, mmu-let-7g-5p, mmu-let-7i-5p, mmu-miR-101a-3p, mmu-miR-101b-3p, mmu-miR-139-5p, mmu-miR-155-5p, mmu-miR-1961, mmu-miR-202-3p, mmu-miR-291a-5p, mmu-miR-291b-5p, mmu-miR-301b-3p, mmu-miR-340-5p, mmu-miR-362-5p, mmu-miR-382-5p, mmu-miR-471-3p, mmu-miR-488-3p, mmu-miR-590-3p, mmu-miR-758-3p, mmu-miR-98-5p
